Elevated CSF guanidinoacetic acid concentration
Homo sapiens, Human Phenotype Ontology gene annotations

The concentration of guanidinoacetic acid in the cerebrospinal fluid (CSF) is above the upper limit of normal.

Identifier: HP:6000396
Parent terms: is a Abnormal CSF guanidinoacetic acid concentration

Genes with this phenotype in their diseases (1):
- PEX12 (peroxisomal biogenesis factor 12): peroxisome biogenesis disorder type 3B (OMIM:266510)
